# positive regulation of endoplasmic reticulum tubular network organization

Organism: Rattus norvegicus
Source: Gene Ontology annotations
Aspect: biological process
Evidence codes: IEA electronic annotation; ISO sequence orthology; ISS sequence or structural similarity

Any process that activates or increases the frequency, rate or extent of endoplasmic reticulum tubular network organization.

Genes annotated directly (3):
- Lnpk (lunapark, ER junction formation factor): involved in, IEA; ISO
- Rab3gap1 (RAB3 GTPase activating protein catalytic subunit 1): involved in, ISS; ISO
- Rab3gap2 (RAB3 GTPase activating non-catalytic protein subunit 2): involved in, ISO

Identifier: GO:1903373
Synonyms: positive regulation of endoplasmic reticulum tubular network organisation; positive regulation of ER tubular network organisation; positive regulation of ER tubular network organization; up regulation of endoplasmic reticulum tubular network organisation; up regulation of endoplasmic reticulum tubular network organization; up regulation of ER tubular network organisation
Parent terms: is a positive regulation of organelle organization; is a regulation of endoplasmic reticulum tubular network organization
Regulates: positively regulates endoplasmic reticulum tubular network organization
